GO term: hindbrain formation
Species: Danio rerio
Database: Gene Ontology annotations
Description: The process that gives rise to the hindbrain. This process pertains to the initial formation of a structure from unspecified parts. The hindbrain is the region consisting of the medulla, pons and cerebellum. Areas of the hindbrain control motor and autonomic functions.
Identifier: GO:0021576
Parent terms: is a anatomical structure formation involved in morphogenesis; part of hindbrain morphogenesis
Child terms with annotated genes: cerebellum formation (1)
Aspect: biological process
Evidence codes: IMP mutant phenotype

Genes annotated directly (2):
- kcnh1a (potassium voltage-gated channel subfamily H member 1a): acts upstream of or within, IMP PMID:22927438
- kcnh1b (potassium voltage-gated channel subfamily H member 1b): acts upstream of or within, IMP PMID:22927438

Further genes annotated to more specific terms (1):
- fgf8a (fibroblast growth factor 8a)
